# adenylate cyclase-inhibiting adrenergic receptor signaling pathway

Organism: Gallus gallus
Source: Gene Ontology annotations
Aspect: biological process
Evidence codes: IBA biological aspect of ancestor; IEA electronic annotation

An adenylate cyclase-inhibiting G protein-coupled receptor signaling pathway initiated by a ligand binding to an adrenergic receptor, and ending with the regulation of a downstream cellular process.

Genes annotated directly (3):
- A0A8V0YDX3: involved in, IEA
- ADRA2A (adrenoceptor alpha 2A): involved in, IBA; IEA
- ADRA2B (adrenoceptor alpha 2B): involved in, IBA; IEA

Identifier: GO:0071881
Synonyms: adrenergic receptor, adenylate cyclase inhibiting pathway; adrenergic receptor, adenylyl cyclase inhibiting pathway
Parent terms: is a adenylate cyclase-inhibiting G protein-coupled receptor signaling pathway; is a adrenergic receptor signaling pathway
